# ZNF280B (zinc finger protein 280B)

Organism: Homo sapiens
Source: ChEA3 tissue library, adipose
Content: genes co-expressed with the factor in samples of this tissue

Co-expressed genes (300):
CFAP157, KCNJ3, CELF5, GBP1P1, BCDIN3D, ELAVL3, CYCSP35, RPGRIP1, PPM1N, SLC60A2P1, AC091493.1, RP11-43P5.1, LANCL3, CTD-2062F14.2, FGF18, FGF8, RNASEH2B, MIR1915HG, PCDHB1, MIA2, CACNA1A, PPIL6, SPATA4, DCLRE1C, CDKL1,
STRIP2, SDC3, ZNF66, GPR85, PGBD4, MMACHC, B3GAT2, MS4A10, RP4-569D19.5, SLC30A7, SLC25A48, GPR35, SHISA2, UBTFL9, LRRC37A, STK31, DPP6, CD47, RAD51C, GPATCH2, CDC42SE1, BTBD9, EFR3B, GJD2, ZNF578,
SLX4IP, TRIM72, CCR4, RP11-628J14.1, RPS3AP46, RSRC1, PAK3, SLC26A4, EMX2, MARVELD2, ZNF284, COA6, PCNX2, HMGN1P14, DPF3, SYCP3, ALG14, ZNF527, SHOX, CD3G, FAM234B, WNT3, RP11-473P24.2, CNKSR2, SPATA17,
RP11-38O23.4, HNF1B, ERCC4, RPS2P45, KIAA1210, TIMM50, RP11-93O17.2, MYO15A, C16orf54, KCNMB4, TTC39C, TIAL1, CELF4, SERAC1, MIMS1, MARVELD3, ZNF414, LLNLF-187D8.1, ZNF70, ZNF688, RIPPLY3, RP11-334E6.2, VRK3, PRRT2, GRM3,
MYO3B, PIGX, SAMD12, MYOG, SCUBE1, PCDHB9, INTS6, PARD6B, SYT12, METTL2A, KXD1, SLITRK5, AFMID, CPNE5, RP11-354K4.1, PPIAL4G, SHROOM1, ZNF333, GDPGP1, KBTBD7, ZNF652, RP11-350G24.2, TOX4, RAD52, SULT1A1,
TBC1D7, ZSWIM1, SLC15A1, RP11-480O10.2, TRIM59, MEMO1, FAM76A, GRIN2A, MTHFD2P1, MPZL3, PITX1, SUZ12P1, ZNF268, SENP2, ZNF836, NMD3, ZNF546, DCUN1D3, MAFF, U2AF1L4, ZNF100, PTGIR, CDH7, WDR36, NTNG1,
CCNI2, RBM41, KCNMB1, ASB15, SLC41A2, PCSK6, LRRC4C, CTD-2369P2.10, RP11-217O12.1, PDGFA, DNMT3A, ZBTB20, CPEB1, ZNG1E, CNR2, SYT14, GINS4, MRPS23, HSPA1B, HAUS5, RP5-994D16.11, RP11-113I24.1, CTSLP2, SRSF6, ADRB1,
ADH6, GABBR2, PCDH17, AC073055.2, ARHGAP44, STAG2, TNFRSF13C, KAT8, FBXO21, SKIDA1, ANK3, MIR9-1HG, MIXL1, ANKS1B, RND2, HACE1, MS4A2, ADNP, METTL9, CHST5, VDAC1P8, FAM110B, OSBPL6, CEP41, BROX,
SRCIN1, RIC3, AC000367.1, CNNM2, ETFBKMT, ZNF570, HEPACAM, NUDT6, CDIN1, SCYL3, ARL4A, RUNX3, ARID3A, RAB12, SFI1, FAM110D, PRKN, AMER3, MOGAT3, LRRC69, KAT7, TBR1, DR1, BMPR1B, KLLN,
ZNF286B, B4GALT1, RBM23, CEBPZOS, PRCP, TNFSF13B, GPR157, ZDHHC2, TRIM38, WDR31, ACVR2B, NPFFR1, NCALD, SLC3A1, EGLN3, GCM1, HINFP, FANCD2, NCAM1, ONECUT2, CYP1A2, PIAS2, EYA1, TRIM41, HDAC9,
PIGR, Z69890.1, RP11-525E9.1, PDE11A, THRAP3P1, PDZD7, OR7E55P, HMGN1P30, OR4F6, CH507-42P11.1, DNAJC19P1, UBE2V1P9, RP11-159K7.1, RP3-347M6.2, OR7E148P, PTGES3P3, PRAMEF17, TBC1D3JP, AP000357.4, PHF5AP1, RPL7P10, CBX1P2, MTRF1LP2, SEC63P2, OR7E21P,
YBX2P1, RP3-455H14.1, RP11-375N9.2, TNRC18P3, STK33P1, RAD54L2, SLC35G3, ABC13-47656900H15.1, RP11-109N23.5, MKI67P1, CCNL2P1, NEUROD1, HTATSF1P1, RP11-349G13.3, RP4-673D20.6, KRTAP5-4, RP11-179A10.2, RP11-603J24.7, RP5-928E24.4, RPL6P2, RP11-451G4.2, CNDP1, KCNJ15, BRD7P1, MIP
